# negative regulation of autophagosome assembly

Organism: Danio rerio
Source: Gene Ontology annotations
Aspect: biological process
Evidence codes: IBA biological aspect of ancestor; ISS sequence or structural similarity

Any process that stops, prevents or reduces the frequency, rate or extent of autophagosome assembly.

Genes annotated directly (4):
- phf23b (PHD finger protein 23b): involved in, ISS; IBA
- smcr8b (Smith-Magenis syndrome chromosome region, candidate 8b): involved in, ISS
- tmem39a (transmembrane protein 39A): involved in, ISS; IBA
- phf23a (PHD finger protein 23a): involved in, ISS; IBA

Identifier: GO:1902902
Synonyms: down regulation of autophagic vacuole assembly; down regulation of autophagosome biosynthesis; down regulation of autophagosome formation; down-regulation of autophagic vacuole assembly; down-regulation of autophagosome biosynthesis; down-regulation of autophagosome formation
Parent terms: is a negative regulation of macroautophagy; is a negative regulation of organelle assembly; is a regulation of autophagosome assembly
Regulates: negatively regulates autophagosome assembly
